the Wnt/calcium signaling pathway
Homo sapiens, Rat Genome Database Pathway Ontology annotations

A Wnt mediated pathway that is involved in the regulation of cell-cell adhesion and motility.

Identifier: PW:0000199
Parent terms: is a Wnt signaling, non-canonical pathway
Evidence codes: ISO sequence orthology

Genes annotated directly (1):
- WNT11 (Wnt family member 11): ISO PMID:15084607
